mucus secreting cell of bronchus submucosal gland, lung
Homo sapiens, Human Reference Atlas ASCT+B tables

Located in: submucosal gland acinus
Organ: lung

Gene markers (8):
- AGR2 (anterior gradient 2, protein disulphide isomerase family member)
- CDH1 (cadherin 1)
- ELF3 (E74 like ETS transcription factor 3)
- EPCAM (epithelial cell adhesion molecule)
- FXYD3 (FXYD domain containing ion transport regulator 3)
- MUC5B (mucin 5B, oligomeric mucus/gel-forming)
- SPDEF (SAM pointed domain containing ETS transcription factor)
- TSPAN1 (tetraspanin 1)

Protein markers (2):
MUC5B, SPDEF
